Set: basal reticular formation of p1
Species: Mus musculus (genes given as human orthologs)
Database: Harmonizome dataset Allen Brain Atlas Adult Mouse Brain Tissue Gene Expression Profiles
Set type: tissue
Association: gene-tissue associations by differential expression of gene across tissues
Measurement: gene expression by in situ hybridization

High expression (146):
POC1B, ORAI1, MBOAT1, DNAH8, ACMSD, OR52I2, NAA50, UGT1A1, THADA, OTOA, DUSP22, CLPTM1L, CSNK1G3, RNASEH2B, SLC9B2, FAM161A, HSDL1, KNTC1, CAVIN4, AWAT2, ANG, TWIST2, INVS, LOC100506944, GHSR,
RECQL, BNIP2, IPPK, PNLIPRP1, POSTN, LSS, AXDND1, SHD, EIF3L, MRGPRF, NEURL3, ZNF667, CREBZF, SERPINB4, GPR82, NLRP12, POPDC1, APOC4, ADGRV1, MICOS10, TTLL10, CYP17A1, CHRNB3, C1QL2, CLSTN3,
TCERG1, NTN3, MMGT1, H2BC18, CTBS, CHST3, OPALIN, RHBDL2, BRI3BP, RLN3, PXMP2, BCAS1, TH, IRF6, SLFNL1, AIRIM, TRIM8, GBP6, ITGAE, PARD6A, C8orf76, DSCC1, CAPN13, TUBB2A, DNAH5,
SGMS1, PTGER3, EXD1, PPIE, LETM2, PCDH11X, FOXA2, FOXA1, TSPAN11, EXOSC10, LRRC24, TACR3, BBX, TICAM1, HCRTR2, PPIF, OR5A1, DDC, ZNF43, ASPA, COX7A2L, ISCU, MRM3, SLC6A3, ADGB,
NSUN4, CAMSAP1, UGT1A4, PHEX, TGFBR1, POLE, RASSF6, TSPAN2, CYP2F1, MRGPRD, HSF2BP, MRPL21, ATP1B1, FCHSD1, PDCD1, PPP3R2, SRFBP1, ARHGEF10, SLC18A2, NPAS1, PTP4A2, AHCTF1, TEDDM1, ZNF407, PAWR,
SPIN4, DUSP12, ANTXR1, NTN1, RCCD1, BTBD16, SLC25A41, PPARGC1A, OSBPL9, ESRRB, ZNF580, LIX1, PPP1R3A, PAX5, ARHGAP29, TRNT1, DDX4, UCN, NDC1, BACE1, CES5A

Low expression (156):
GATA6 CCT6B TNFSF8 G2E3 ASTE1 DDX3Y ESR2 POLR2G CCNB2 RTL4 HOXD4 C2orf80 IL6 ACER1 SP7 TOMM40 LY96 PUS3 AKAP14 KIF11 NPR1 HAS1 LRIT1 PGGT1B PLA2G2D
PTH MYORG PEX11G NT5DC2 AADACL4 RPTN ERN1 ANGEL1 IL21R LRRC36 OR51A7 NDP BOLA1 DDN ZNF362 NAT2 GLOD5 ISLR2 GKN1 C1orf162 NEMP2 GALNT7 BAIAP2L2 TTC9B SEH1L
PLA2G2F SATB2 IFI44L GNRH1 MORN5 OAS2 AGBL1 PLGRKT HTR3A SEC31B TRIB1 MAJIN R3HDML SRSF11 COX18 SLC30A4 NEK6 BRMS1 UMOD MRC2 SMO PCIF1 SPEF2 GSAP SLC44A4
UGT2B7 HOXD13 RRM2 HBP1 GGPS1 TNIK ITGA8 GCC2 SLCO4C1 HOXD12 HAT1 APEX2 CHIA DUSP18 BAZ1A PGBDF TTC24 RIMS4 OR5J2 NPPC VSIG1 C2orf81 CNKSR2 SLC3A2 LOC646862
CPN1 C12orf71 PRELID2 TMPRSS11F DTX2 HOXB2 C1orf146 BCL2A1 ZNF277 PRSS22 PBX1 TM2D2 BRPF3 CFLAR CD22 LHX6 SERINC4 HIVEP3 PRSS33 EEF2KMT OR1L6 USP46 SMAD3 IL36B CEP57L1
CTDSPL KRT34 TMEM52 CELA2A CIB1 SLC6A2 MYO1E MUC20 CXorf65 TEX28 ADH1C PPIL6 FBXO48 GNA13 ITGA1 TAGLN2 TMEM88 GM2A FAM162B SLC16A3 MARCHF9 METTL21C KATNBL1 DYNLT5 MCM6
SDR42E1 GLYCTK PRSS38 BAG4 PARD3B MYO15A
